GO Biological Process Annotations 2023
Organism: Homo sapiens
Source: Harmonizome
curated annotations of genes with biological processes

ADPRHL1 (cardiac chamber ballooning)
C1orf115 (regulation of response to drug; Any process that modulates the frequency, rate or extent of response to drug. (Gene Ontology, GO_2001023))
GLYAT (benzoyl-CoA metabolic process)
DCANP1, GRK2, NEUROG1, PDE4B, PDE4D, TIFAB (negative regulation of relaxation of muscle; Any process that stops, prevents or reduces the frequency, rate or extent of relaxation of muscle. (Gene Ontology, GO_1901078))
ANLN, PDCD6IP, RACGAP1, RTKN (actomyosin contractile ring assembly; The process of assembly of a ring composed of actin, myosin, and associated proteins that will function in cytokinesis. (Gene Ontology, GO_0000915))
APLP2, SAXO1 (cold acclimation; Any process that increases freezing tolerance of an organism in response to low, nonfreezing temperatures. (Gene Ontology, GO_0009631))
CLC, FOXP3, HLA-B (regulation of lymphocyte anergy; Any process that modulates the frequency, rate, or extent of lymphocyte anergy. (Gene Ontology, GO_0002911))
CASP3, CASP6, CASP7, MTRNR2L5 (response to staurosporine; Any process that results in a change in state or activity of a cell or an organism (in terms of movement, secretion, enzyme production, gene expression, etc.) as a result of a staurosporine stimulus. (Gene Ontology, GO_0072733))
CREBBP, EP300, KAT2B (N-terminal peptidyl-lysine acetylation; The acetylation of the N-terminal lysine of proteins. (Gene Ontology, GO_0018076))
OXSR1, PKD2 (metanephric smooth muscle tissue development; The process whose specific outcome is the progression of smooth muscle in the metanephros over time, from its formation to the mature structure. (Gene Ontology, GO_0072208))
SPX (negative regulation of renal sodium excretion; Any process that decreases the amount of sodium excreted in urine over a unit of time. (Gene Ontology, GO_0035814))
POU3F3 (DCT cell differentiation; The process in which relatively unspecialized cells acquire specialized structural and/or functional features that characterize the distal convoluted tubule cells of the kidney as it progresses from its formation to the mature state. (Gene Ontology, GO_0072069))
ADCY8, PPP1R9B (cellular response to morphine; Any process that results in a change in state or activity of a cell (in terms of movement, secretion, enzyme production, gene expression, etc.) as a result of a morphine stimulus. Morphine is an opioid alkaloid, isolated from opium, with a complex ring structure. (Gene Ontology, GO_0071315))
ARHGEF7 (negative regulation of microtubule nucleation)
IL6ST, ROS1, SRC, YAP1 (columnar/cuboidal epithelial cell development; The process whose specific outcome is the progression of a columnar/cuboidal epithelial cell over time, from its formation to the mature structure. A columnar/cuboidal epithelial cell is a cell usually found in a two dimensional sheet with a free surface. Columnar/cuboidal epithelial cells take on the shape of a column or cube. (Gene Ontology, GO_0002066))
CHST12, CHST14, DSE, DSEL, IDUA, UST (dermatan sulfate metabolic process; The chemical reactions and pathways involving dermatan sulfate, any of a group of glycosaminoglycans with repeats consisting of beta-(1,4)-linked L-iduronyl-beta-(1,3)-N-acetyl-D-galactosamine 4-sulfate units. They are important components of ground substance or intercellular cement of skin and some connective tissues. (Gene Ontology, GO_0030205))
PAX2, PAX8, SIX1, SOX8, SOX9 (nephron tubule formation; The developmental process pertaining to the initial formation of a nephron tubule from unspecified parts. A nephron tubule is an epithelial tube that is part of the nephron, the functional part of the kidney. (Gene Ontology, GO_0072079))
TLR1, TLR2 (detection of triacyl bacterial lipopeptide; The series of events in which a triacylated bacterial lipoprotein stimulus is received by a cell and converted into a molecular signal. Triacylated bacterial lipoproteins are lipopeptides of bacterial origin containing a nonprotein moiety consisting of three acyl groups. (Gene Ontology, GO_0042495))
CREB3L1 (extracellular matrix constituent secretion; The controlled release of molecules that form the extracellular matrix, including carbohydrates and glycoproteins by a cell. (Gene Ontology, GO_0070278))
SMURF1, TOM1 (substrate localization to autophagosome)
AHI1 (pronephric nephron tubule morphogenesis; The process in which the anatomical structures of a pronephric nephron tubule are generated and organized from an epithelium. A pronephric nephron tubule is an epithelial tube that is part of the pronephric nephron. (Gene Ontology, GO_0039008))
CLN3, NEDD4L, PROM2, SRC, UNC119 (regulation of caveolin-mediated endocytosis; Any process that modulates the frequency, rate or extent of caveolin-mediated endocytosis. (Gene Ontology, GO_2001286))
CYP1A2, CYP2A13, CYP2W1, CYP3A4, CYP3A5 (aflatoxin metabolic process; The chemical reactions and pathways involving aflatoxin, a fungal metabolite found as a contaminant in moldy grains that induces liver cancer. Aflatoxin induces a G to T transversion at codon 249 of p53, leading to its inactivation. Aflatoxin is converted to a chemical carcinogen by P450. (Gene Ontology, GO_0046222))
RHEX, EPO, KIT, MT1X, MT2A (cellular response to erythropoietin; Any process that results in a change in state or activity of a cell (in terms of movement, secretion, enzyme production, gene expression, etc.) as a result of an erythropoietin stimulus. (Gene Ontology, GO_0036018))
AKR1B1, MSN, NCOA4, ROCK2, SPP1 (cellular response to testosterone stimulus; Any process that results in a change in state or activity of a cell (in terms of movement, secretion, enzyme production, gene expression, etc.) as a result of a testosterone stimulus. (Gene Ontology, GO_0071394))
UPP2 (dCMP metabolic process)
HCN2, HCN4, PDE2A, PDE3A, RAPGEF2, TLR7 (response to cGMP; Any process that results in a change in state or activity of a cell or an organism (in terms of movement, secretion, enzyme production, gene expression, etc.) as a result of a cGMP (cyclic GMP, guanosine 3',5'-cyclophosphate) stimulus. (Gene Ontology, GO_0070305))
BAG5, SNRNP70 (regulation of protein refolding; Any process that regulates the rate, frequency, or extent of protein refolding. Protein refolding is the process carried out by a cell that restores the biological activity of an unfolded or misfolded protein, using helper proteins such as chaperones. (Gene Ontology, GO_0061083))
AK4 (ribonucleoside diphosphate biosynthetic process; The chemical reactions and pathways resulting in the formation of a ribonucleoside diphosphate, a compound consisting of a nucleobase linked to a ribose sugar esterified with diphosphate on the sugar. (Gene Ontology, GO_0009188))
NELL1, SEMA3A, TAOK2 (basal dendrite morphogenesis)
